GO term: 2-oxoglutarate metabolic process
Species: Arabidopsis thaliana
Database: Gene Ontology annotations
Description: The chemical reactions and pathways involving oxoglutarate, the dianion of 2-oxoglutaric acid. It is a key constituent of the TCA cycle and a key intermediate in amino-acid metabolism.
Identifier: GO:0006103
Synonyms: 2-ketoglutarate metabolic process; 2-ketoglutarate metabolism; 2-oxoglutarate metabolism; alpha-ketoglutarate metabolic process; alpha-ketoglutarate metabolism; alpha-oxoglutarate metabolic process
Parent terms: is a dicarboxylic acid metabolic process
Aspect: biological process
Evidence codes: IBA biological aspect of ancestor; ISS sequence or structural similarity

Genes annotated directly: involved in, IBA (4):
AT4G16155 mtLPD1 LPD1 mtLPD2

Genes annotated directly: involved in, ISS (5):
- ASP1 (aspartate aminotransferase 1)
- ASP2 (aspartate aminotransferase 2)
- ASP3 (aspartate aminotransferase 3)
- ASP4 (aspartate aminotransferase 4)
- ASP5 (aspartate aminotransferase 5)
